Organism: Homo sapiens
Source: Enrichr library ARCHS4 TFs Coexp
Set type: genes whose expression correlates most with the named gene across public RNA-seq samples
Resource: http://amp.pharm.mssm.edu/archs4

Genes (299):
ABCD1, ABTB1, AC018755.18, ACOD1, ACSL1, ADAM8, ADAMDEC1, ADGRE1, ADGRE2, ADGRE5, ADGRG3, ADORA2A, AMPD3, ANKRD22, AP5B1, APOBEC3A, APOL1, APOL2, APOL3, APOL6, AQP9, ARAP1, ARHGAP27, ARHGEF11, ARRB2,
ARSA, B4GALT5, BCL3, BCL6, C19orf38, C1QA, C1QC, C3AR1, CASP1, CASP4, CASP5, CCL3L3, CCL8, CCR1, CCR5, CCRL2, CD274, CD40, CD68, CEACAM3, CEBPB, CEBPD, CHMP4B, CIMAP1B, CLEC4D,
CLEC4E, CMPK2, COXFA4L3, CSF2RB, CTSS, CTSZ, CXCL9, CXCR1, CYBA, CYBC1, CYTH4, DDX60, DDX60L, DHX58, DRAM1, DTX3L, DYSF, EFHD2, EHD1, EPSTI1, ETV3L, ETV7, FCER1G, FCGR1A, FCGR1BP,
FCGR1CP, FCGR2B, FCGR3A, FCGR3B, FCGRT, FFAR2, FFAR3, FOLR2, FPR1, FPR2, GBP1, GBP2, GBP3, GBP4, GBP5, GCH1, GIMAP8, GK, GLIPR2, GMIP, GPR132, GPR42, GPR84, GPSM3, GRAMD1A,
GRINA, GRN, GSDMD, HAPLN3, HCAR2, HCAR3, HCK, HELZ2, HERC5, HERC6, HK3, HLA-A, HLA-B, HLA-C, HLA-E, HLX, ICAM1, IDO1, IFI35, IFI44, IFI6, IFIH1, IFIT1, IFIT3, IFITM2,
IFITM3, IFNGR2, IL10, IL10RA, IL15RA, IL1RN, IL27, IL4I1, IRF1, IRF2, IRF7, IRF9, ISG15, ISG20, ITGAX, KCNQ1, KIAA0040, LAP3, LCP2, LGALS9, LILRA3, LILRA5, LILRA6, LILRB1, LILRB2,
LILRB3, LILRB4, LIMK2, LITAF, LRP10, LRRC25, LY6E, LYN, MAPKAPK2, MEFV, METRNL, MGAT1, MLKL, MMP19, MMP25, MOB3C, MSC, MSRB1, MVP, MX1, MX2, MXD1, MYD88, N4BP1, NADK,
NAPA, NBEAL2, NCF1, NCF1B, NCF1C, NCF2, NCF4, NECTIN2, NEURL3, NFAM1, NFKB1, NFKB2, NINJ1, NIPAL4, NOD2, NPL, OAS1, OAS2, OAS3, OASL, OGFR, OR52K3P, OSCAR, P2RY13, PARP10,
PARP12, PARP14, PARP9, PFKFB3, PIK3R5, PILRA, PIM3, PLAUR, PLEKHO1, PLEKHO2, PLSCR1, PML, PPP1R18, PRKCD, PSTPIP2, R3HDM4, RAB24, RAB43, RASL11A, RELB, RHBDF2, RHOG, RIGI, RIPK1, RIPK3,
RNF19B, RPS6KA1, RSAD2, RTP4, SAMD9, SAMD9L, SBNO2, SCO2, SHFL, SIGLEC1, SIGLEC14, SIGLEC5, SIGLEC9, SIRPA, SLAMF7, SLC15A3, SLC25A28, SLC2A6, SLC31A2, SLC43A2, SMAP2, SOCS1, SOCS3, SOD2, SPHK1,
SPI1, SPSB1, SQOR, SRC, STAT1, STAT2, STK40, STX11, STXBP2, TAP1, TAP2, TCIRG1, TDRD7, THEMIS2, TICAM1, TLR2, TLR4, TLR8, TMEM140, TMEM150B, TNF, TNFAIP2, TNFAIP6, TNFRSF14, TNFRSF1A,
TNFRSF1B, TNFSF10, TNIP1, TNIP3, TOM1, TRAF1, TRANK1, TRIM21, TRIM25, TYMP, TYROBP, UNC93B1, USP18, VASP, VAV1, VSIR, WARS1, WAS, XPO6, ZBP1, ZBTB7B, ZC3H12A, ZDHHC18, ZNFX1

Set: BATF2 human tf ARCHS4 coexpression
